Organism: Homo sapiens
Source: Human Phenotype Ontology gene annotations

Genes with this phenotype in their diseases (4):
- FGFR2 (fibroblast growth factor receptor 2): LADD syndrome 1 (OMIM:149730); Lacrimoauriculodentodigital syndrome (ORPHA:2363, occasional)
- FGFR3 (fibroblast growth factor receptor 3): Lacrimoauriculodentodigital syndrome (ORPHA:2363, occasional)
- FOXL2 (forkhead box L2): Blepharophimosis-ptosis-epicanthus inversus syndrome plus (ORPHA:572333, frequent)
- FGF10 (fibroblast growth factor 10): Lacrimoauriculodentodigital syndrome (ORPHA:2363, occasional); aplasia of lacrimal and salivary glands (OMIM:180920)

Phenotype: Lacrimal gland aplasia
A congenital defect of development characterized by absence of the lacrimal gland.
Identifier: HP:0007656
Synonyms: Absent tear gland
Parent terms: is a Aplastic/hypoplastic lacrimal glands
